Organism: Mus musculus
Source: miEAA, miRTarBase mature

microRNAs (5):
- mmu-miR-683
- mmu-miR-3098-3p
- mmu-miR-3966
- mmu-miR-212-5p
- mmu-miR-3961

microRNA set: Prrc1
